# positive regulation of vascular wound healing

Organism: Mus musculus
Source: Gene Ontology annotations
Aspect: biological process
Evidence codes: IDA direct assay; ISO sequence orthology

Any process that increases the rate, frequency, or extent of blood vessel formation when new vessels emerge from the proliferation of pre-existing blood vessels and contribute to the series of events that restore integrity to damaged vasculature.

Genes annotated directly (1):
- Foxc2 (forkhead box C2): involved in, IDA PMID:18579532

Genes annotated directly: involved in, ISO (5):
- Cxcr4 (C-X-C motif chemokine receptor 4)
- Hif1a (hypoxia inducible factor 1, alpha subunit)
- Vegfb (vascular endothelial growth factor B)
- Smoc2 (SPARC related modular calcium binding 2)
- Xbp1 (X-box binding protein 1)

Identifier: GO:0035470
Parent terms: is a positive regulation of angiogenesis; is a regulation of vascular wound healing; is a positive regulation of wound healing
Regulates: positively regulates vascular wound healing
